# Enterovirus B97 VP1

Organism: Homo sapiens
Source: Enrichr library Virus-Host PPI P-HIPSTer 2020
Set type: human proteins that interact, or are predicted to interact, with a virus or viral protein
Resource: http://phipster.org/

Genes (49):
ARHGEF4 ATM BAG3 C4BPB CD46 CD55 CD8A CFHR1 CFHR2 CSMD1 CSMD2 CSMD3 CSNK2A1 CSNK2A2 CTNNB1 EP300 EZR FASLG FBLN7 FN1 GABBR1 GRB2 ICAM1 LILRB1 LILRB2
NPM1 PFAS SEZ6L2 SFN SRC SRPK2 STAT1 STAT3 SUMO2 SUSD4 SVEP1 TAPBP TP53 TUBA1A UBC UBD VARS1 VCAM1 YWHAB YWHAE YWHAG YWHAH YWHAQ YWHAZ
